Transcription factor: Esr2 (estrogen receptor 2 (beta))
Species: Mus musculus
Database: TransmiR v3, ChIP-seq

Level 1: binding at a predicted promoter (17):
mmu-mir-6956, mmu-mir-7023, mmu-mir-8120, mmu-mir-9-2, mmu-mir-1970c, mmu-mir-6997, mmu-mir-6921, mmu-mir-1231, mmu-mir-5114, mmu-mir-101c, mmu-mir-6236, mmu-mir-1941, mmu-mir-719, mmu-mir-3102, mmu-mir-486a, mmu-mir-5135, mmu-mir-6922

Level 2: binding at a promoter supported by high-throughput data (6):
mmu-let-7b, mmu-let-7c-2, mmu-mir-202, mmu-mir-6516, mmu-mir-6930, mmu-mir-7686
